kmg (kumgang)
Drosophila melanogaster, GTRD 18.06

Method: at least one ChIP-seq meta-cluster of the factor in the promoter, -1000 to +100 bp from the transcription start site

Bound genes (58):
ACC, amon, Art3, atlas, betaggt-I, CG10747, CG1275, CG14100, CG17190, CG1785, CG18622, CG2004, CG2698, CG2930, CG32176, CG32512, CG3437, CG3552, CG44261, CG5611, CG7328, CG7379, CG9004, CHMP2B, Coq4,
cpo, Dpp10, eIF2Bbeta, Elp5, frc, Gcn5, GstE13, HmgZ, Kmn2, l(2)gd1, lncRNA:CR31044, lncRNA:CR44651, Lon, Maf1, Mal-A5, mRpL23, mRpL24, mRpS10, Mst84Da, Mst84Dc, Mtl, PIG-F, Pyroxd1, Reps, Sk2,
sp3, Tcs5, tRNA:Ser-GCT-2-4, tRNA:Ser-GCT-2-5, UbcE2H, Ugalt, ver, yin
